response to ATP
Canis lupus familiaris, Gene Ontology annotations

Any process that results in a change in state or activity of a cell or an organism (in terms of movement, secretion, enzyme production, gene expression, etc.) as a result of an ATP (adenosine 5'-triphosphate) stimulus.

Identifier: GO:0033198
Synonyms: response to adenosine 5'-triphosphate; response to adenosine triphosphate
Parent terms: is a response to purine-containing compound; is a response to organophosphorus; is a response to oxygen-containing compound
Child terms with annotated genes: cellular response to ATP (4)
Aspect: biological process
Evidence codes: IEA electronic annotation

Genes annotated directly: involved in, IEA (11):
- P2RX7 (purinergic receptor P2X 7)
- KCNJ11 (potassium inwardly rectifying channel subfamily J member 11)
- FBN1 (fibrillin 1)
- P2RX5 (purinergic receptor P2X 5)
- P2RX1 (purinergic receptor P2X 1)
- P2RX3 (purinergic receptor P2X 3)
- P2RX2 (purinergic receptor P2X 2)
- P2RX6 (purinergic receptor P2X 6)
- NT5E (5'-nucleotidase ecto)
- ABCC9 (ATP binding cassette subfamily C member 9)
- P2RX4 (purinergic receptor P2X 4)

Further genes annotated to more specific terms (3):
P2RY11, P2RY12, TRPV1
